Phenotype: decreased metatarsal bone number
Species: Mus musculus
Database: Mouse Genome Informatics, Mammalian Phenotype annotations of single-gene genotypes
Description: reduced number of the five bones of the hindpaws/feet that articulate proximally with the cuneiform and cuboid bones of the tarsus and distally with the phalanges
Identifier: MP:0004640
Synonyms: decreased number of metatarsal bones; reduced metatarsal bone number
Parent terms: is a abnormal metatarsal bone morphology

Genes whose perturbation gives this phenotype (1):
- Hoxd13 (homeobox D13): Hoxd13<spdh>/Hoxd13<spdh> PMID:9580668
